I band
Bos taurus, Gene Ontology annotations

A region of a sarcomere that appears as a light band on each side of the Z disc, comprising a region of the sarcomere where thin (actin) filaments are not overlapped by thick (myosin) filaments; contains actin, troponin, and tropomyosin; each sarcomere includes half of an I band at each end.

Identifier: GO:0031674
Synonyms: I disc; isotropic disc; J disc
Parent terms: is a cellular anatomical structure; part of sarcomere
Child terms with annotated genes: Z disc (82)
Aspect: cellular component
Evidence codes: IBA biological aspect of ancestor; IEA electronic annotation

Genes annotated directly: located in, IEA (9):
MYPN, CFL2, ANKRD2, ANKRD23, CACNA1S, KAT2B, ACTC1, RYR1, ANKRD1

Genes annotated directly: is active in, IBA (4):
- MYL3 (myosin light chain 3)
- POLR2M (RNA polymerase II subunit M)
- MYZAP (myocardial zonula adherens protein)
- TUFT1 (tuftelin 1)

Further genes annotated to more specific terms (79):
SMN2, ATP2B4, CSRP1, PDLIM2, PPP1R12A, KCNN3, STUB1, MYH7, MYO18B, SCN1A, TRIM63, TCAP, CSRP3, MYOZ3, PDLIM3, CAVIN4, KY, FKBP1A, ACTN3, NEXN, PDLIM7, NRAP, NEBL, XIRP2, PPP1R12B,
NOS1, PDLIM1, MYL12B, CAPN3, KCNN2, ACTN2, BMP10, HSPB1, SYNE2, AKAP4, UNC45B, CSRP2, PDLIM4, IGFN1, FHL2, LDB3, FBXL22, GLRX3, PALLD, MYOZ2, FKBP1B, DNAJB6, JUP, BAG3, KRT19,
PPP3CA, PPP2R5A, FHL3, MYOZ1, DES, SYNPO2, DST, SYNPO2L, SCN5A, PARVA, DNAJB4, ACTN4, ACTN1, JPH1, ITGB1BP2, MYOT, TRIM54, JPH2, NEB, KCNN1, PPP3CB, FBP2, PARVB, GGPS1, C28H10orf71,
ASB2, SCN3B, SYNPO, RYR2
